Gene set: PMC4918703 F1
Species: Homo sapiens
Database: Enrichr library PFOCR Pathways 2023
Study: PMC4918703
Set type: genes read from a pathway figure of a published paper
Resource: https://pfocr.wikipathways.org/

Genes (9):
- INF2 (inverted formin 2)
- ITGA3 (integrin subunit alpha 3)
- MYH9 (myosin heavy chain 9)
- ACTN4 (actinin alpha 4)
- CD2AP (CD2 associated protein)
- GRB2 (growth factor receptor bound protein 2)
- TRPC6 (transient receptor potential cation channel subfamily C member 6)
- ARHGAP24 (Rho GTPase activating protein 24)
- ARHGDIA (Rho GDP dissociation inhibitor alpha)
